EGFLAM (Homo sapiens): relations recorded in curated interaction databases

EGFLAM interacts with BTRC (IntAct/BioGRID) [PMID 25900982, 28514442, 33961781]; CLSTN1 (BioGRID) [PMID 33961781]; CUL2 (IntAct/BioGRID) [PMID 21145461]; DAG1 (BioGRID) [PMID 33961781]; FBXW11 (BioGRID) [PMID 33961781]; FGF1 (IntAct/BioGRID) [PMID 26186194, 28514442, 33961781]; GPR179 (IntAct) [PMID 30282023]; HECW2 (BioGRID) [PMID 24163370]; HSPA5 (BioGRID) [PMID 33961781]; MAN2C1 (BioGRID) [PMID 33961781]; MOV10 (BioGRID) [PMID 22658674]; PDPK1 (IntAct/BioGRID) [PMID 32707033]; PYHIN1 (BioGRID) [PMID 28077445]; UBR1 (BioGRID) [PMID 33961781].